response to metal ion (GO:0010038)
Caenorhabditis elegans, WormEnrichr library GO Biological Process AutoRIF Predicted zscore

Set type: genes predicted for the term from their co-expression with genes already linked to it

Genes (200):
abts-3 acy-2 aex-3 aexr-3 amt-3 apt-9 arcp-1 bug-1 C03H5.6 C34B4.3 cab-1 cdka-1 cest-19 cfi-1 cha-1 che-12 che-2 che-7 ckr-2 cla-1 clh-2 cls-3 cmk-1 cpna-5 daf-19
daf-3 daf-37 daf-5 dgk-1 dgk-3 dgk-5 DH11.5 dmsr-1 dmsr-8 dop-2 dop-5 dop-6 dyn-1 eat-4 egl-10 egl-2 egl-21 exp-2 F10E7.9 F19C6.3 F20A1.4 F20D6.8 F21D12.3 F28E10.1 F32B5.7
F53C3.5 F54C8.6 F54C9.7 F54G2.1 F57C7.4 fbxa-24 flp-1 fmil-1 frm-8 frpr-9 gar-2 gbb-1 gbb-2 glb-24 glb-25 glc-3 glr-1 glr-5 gogo-1 gpa-7 gpcp-1 gpr-158 grk-2 H10D18.1 H10E21.5
ida-1 ilcr-1 irld-2 jac-1 jip-1 jnk-1 K02F2.5 K05F1.6 K09F5.6 kcnl-1 kcnl-3 kvs-2 kvs-3 lad-2 lgc-39 lgc-4 lgc-56 lge-1 lim-4 lin-14 lin-59 lron-5 M03C11.1 madd-4 magi-1
mapk-15 marc-5 max-1 mec-4 mfsd-6 mgl-3 miz-1 mpz-1 nca-2 ncx-4 nep-11 nhr-157 nlr-1 npr-16 npr-18 npr-2 npr-3 nrsn-1 nrx-1 olrn-1 osm-1 pde-1 pde-3 pde-4 pdfr-1
pghm-1 plc-1 pll-1 plx-2 prhg-1 ptl-1 ptp-3 qui-1 R10F2.5 R13H7.2 rbf-1 rga-6 rgs-6 rimb-1 rpi-2 sbt-1 scd-2 seb-3 shw-1 sipa-1 slo-1 sma-9 snt-4 srsy-2 ssr-2
sta-1 sul-2 syd-1 syg-1 T04C9.1 T13A10.2 T28D6.5 tag-180 tba-5 tbc-16 tbc-18 tbc-8 tmem-132 tpa-1 trk-1 trp-2 twk-17 twk-2 tyra-3 ubc-17 unc-10 unc-103 unc-104 unc-13 unc-14
unc-16 unc-18 unc-2 unc-25 unc-31 unc-36 unc-41 unc-53 unc-7 unc-73 unc-79 unc-80 unc-86 unc-9 wdfy-3 Y106G6G.2 Y43F8C.3 Y54G2A.26 Y64G10A.7 Y73F8A.5 ZC443.4 zfh-2 zfp-1 ZK1307.7 ZK721.3
